negative regulation of protein secretion
Homo sapiens, Harmonizome dataset GO Biological Process Annotations 2023

Any process that stops, prevents, or reduces the frequency, rate or extent of the controlled release of a protein from a cell. (Gene Ontology, GO_0050709)

Link: http://amigo.geneontology.org/amigo/term/GO_0050709
Set type: biological process
Association: gene-biological process associations from curated gene annotations
Measurement: association by literature curation

Genes (40):
- NR1H3 (nuclear receptor subfamily 1 group H member 3)
- MIDN (midnolin)
- DRD4 (dopamine receptor D4)
- PRKN (parkin RBR E3 ubiquitin protein ligase)
- CYP51A1 (cytochrome P450 family 51 subfamily A member 1)
- ADRA2A (adrenoceptor alpha 2A)
- SFRP1 (secreted frizzled related protein 1)
- INHBB (inhibin subunit beta B)
- KCNB1 (potassium voltage-gated channel subfamily B member 1)
- RAB11FIP1 (RAB11 family interacting protein 1)
- RAB11FIP5 (RAB11 family interacting protein 5)
- CHGA (chromogranin A)
- ERP29 (endoplasmic reticulum protein 29)
- RAB11FIP3 (RAB11 family interacting protein 3)
- REST (RE1 silencing transcription factor)
- RSAD2 (radical S-adenosyl methionine domain containing 2)
- CCN3 (cellular communication network factor 3)
- FOXO1 (forkhead box O1)
- OPRM1 (opioid receptor mu 1)
- IL1B (interleukin 1 beta)
- DRD3 (dopamine receptor D3)
- RHBDF1 (rhomboid 5 homolog 1)
- IL12B (interleukin 12B)
- BMP8A (bone morphogenetic protein 8a)
- F2R (coagulation factor II thrombin receptor)
- ADTRP (androgen dependent TFPI regulating protein)
- IL12A (interleukin 12A)
- DRD2 (dopamine receptor D2)
- PSMD9 (proteasome 26S subunit, non-ATPase 9)
- SERGEF (secretion regulating guanine nucleotide exchange factor)
- KCNJ11 (potassium inwardly rectifying channel subfamily J member 11)
- FAM3D (FAM3 metabolism regulating signaling molecule D)
- APOE (apolipoprotein E)
- IRS1 (insulin receptor substrate 1)
- DPH3 (diphthamide biosynthesis 3)
- RHBDF2 (rhomboid 5 homolog 2)
- HMGCR (3-hydroxy-3-methylglutaryl-CoA reductase)
- CD200 (CD200 molecule)
- INS (insulin)
- SIRT4 (sirtuin 4)
